Organism: Homo sapiens
Source: Harmonizome dataset HMDB Metabolites of Enzymes
Set type: metabolite
Association: protein-metabolite associations by manual literature curation
Measurement: association by literature curation

Genes (34):
- APOA1 (apolipoprotein A1)
- APOA4 (apolipoprotein A4)
- APOA5 (apolipoprotein A5)
- APOB (apolipoprotein B)
- APOC3 (apolipoprotein C3)
- APOE (apolipoprotein E)
- CD36 (CD36 molecule (CD36 blood group))
- CEL (carboxyl ester lipase)
- CES1 (carboxylesterase 1)
- CETP (cholesteryl ester transfer protein)
- CPT1A (carnitine palmitoyltransferase 1A)
- CPT1B (carnitine palmitoyltransferase 1B)
- CPT2 (carnitine palmitoyltransferase 2)
- DGAT1 (diacylglycerol O-acyltransferase 1)
- DGAT2 (diacylglycerol O-acyltransferase 2)
- LIPA (lipase A, lysosomal acid type)
- LIPC (lipase C, hepatic type)
- LIPE (lipase E, hormone sensitive type)
- LIPF (lipase F, gastric type)
- LIPG (lipase G, endothelial type)
- LPL (lipoprotein lipase)
- MGLL (monoglyceride lipase)
- MOGAT1 (monoacylglycerol O-acyltransferase 1)
- MOGAT2 (monoacylglycerol O-acyltransferase 2)
- MOGAT3 (monoacylglycerol O-acyltransferase 3)
- MTTP (microsomal triglyceride transfer protein)
- P4HB (prolyl 4-hydroxylase subunit beta)
- PLB1 (phospholipase B1)
- PNLIP (pancreatic lipase)
- PNLIPRP1 (pancreatic lipase related protein 1)
- PNLIPRP2 (pancreatic lipase related protein 2 (gene/pseudogene))
- PNPLA3 (patatin like domain 3, 1-acylglycerol-3-phosphate O-acyltransferase)
- PNPLA4 (patatin like domain 4, phospholipase and triacylglycerol lipase)
- SLC27A1 (solute carrier family 27 member 1)

Gene list: TG(24:1(15Z)/20:1(11Z)/22:4(7Z,10Z,13Z,16Z))
Link: http://www.hmdb.ca/metabolites/HMDB52100
